# forskolin

Organism: Homo sapiens
Source: Harmonizome dataset GeneRIF Biological Term Annotations
Set type: biological term
Association: gene-biological term associations from literature-supported statements describing functions of genes
Measurement: association by literature curation

A labdane diterpenoid isolated from the Indian Coleus plant. (Chemical Entities of Biological Interest Ontology, CHEBI_42471)

Genes (24):
AKT1, ANO1, CCL5, CCNC, CREB1, CXCL12, CYP17A1, CYP19A1, ERVW-1, H2AX, HAS2, HDAC8, IL6, INS, KCNJ3, MTOR, NHERF1, NHERF2, PDZK1, PRKAA1, RELA, SCNN1A, SLC1A5, SLC22A5
